Organism: Sus scrofa
Source: Gene Ontology annotations
Aspect: molecular function
Evidence codes: IEA electronic annotation

Genes annotated directly (1):
- RAMP1 (receptor activity modifying protein 1): enables, IEA

GO term: calcitonin gene-related peptide binding
Binding to calcitonin gene-related peptide (CGRP).
Identifier: GO:1990407
Synonyms: calcitonin-gene-related peptide binding; calcitonin-gene-related polypeptide binding; CGRP polypeptide binding
Parent terms: is a calcitonin family binding
